# cellular response to electrical stimulus (GO:0071257)

Organism: Rattus norvegicus
Source: miEAA, GO Annotations indirect mature

microRNAs (14):
- rno-miR-1-3p
- rno-miR-132-3p
- rno-miR-144-3p
- rno-miR-206-3p
- rno-miR-21-3p
- rno-miR-21-5p
- rno-miR-212-3p
- rno-miR-216a-5p
- rno-miR-26a-5p
- rno-miR-26b-5p
- rno-miR-29a-3p
- rno-miR-320-3p
- rno-miR-351-5p
- rno-miR-433-3p
